# Alopecia, Male Pattern

Organism: Homo sapiens
Source: DisGeNET, curated associations
Class: Disease or Syndrome

Associated genes (15):
- AR (androgen receptor): score 0.50; CTD; 1 papers
- SRD5A2 (steroid 5 alpha-reductase 2): score 0.41; CTD; 1 papers
- PARP1 (poly(ADP-ribose) polymerase 1): score 0.30; CTD; 1 papers
- RHOA (ras homolog family member A): score 0.30; CTD; 1 papers
- ABCC2 (ATP binding cassette subfamily C member 2): score 0.30; CTD; 1 papers
- CRH (corticotropin releasing hormone): score 0.30; CTD; 1 papers
- MTHFR (methylenetetrahydrofolate reductase): score 0.30; CTD; 1 papers
- PRKAR1A (protein kinase cAMP-dependent type I regulatory subunit alpha): score 0.30; CTD; 1 papers
- SUPV3L1 (Suv3 like RNA helicase): score 0.30; CTD; 1 papers
- VDR (vitamin D receptor): score 0.30; CTD; 2 papers
- ZFP36 (ZFP36 zinc finger CCCH-type): score 0.30; CTD; 1 papers
- TNFRSF10A (TNF receptor superfamily member 10a): score 0.30; CTD; 1 papers
- BRD4 (bromodomain containing 4): score 0.30; CTD; 1 papers
- ZDHHC13 (zDHHC palmitoyltransferase 13): score 0.30; CTD; 1 papers
- HR (HR lysine demethylase and nuclear receptor corepressor): score 0.30; CTD; 1 papers

UMLS: C4083212
